UDP-N-acetylglucosamine 6-dehydrogenase activity
Pseudomonas aeruginosa PAO1, Gene Ontology annotations

Catalysis of the reaction: H2O + 2 NAD+ + UDP-N-acetyl-alpha-D-glucosamine = 3 H+ + 2 NADH + UDP-N-acetyl-2-amino-2-deoxy-D-glucuronate.

Identifier: GO:0047004
Parent terms: is a oxidoreductase activity, acting on the CH-OH group of donors, NAD or NADP as acceptor
Aspect: molecular function
Evidence codes: EXP inferred from experiment; IEA electronic annotation

Genes annotated directly (1):
- wbpA (UDP-N-acetyl-d-glucosamine 6-dehydrogenase): enables, EXP PMID:15226302; IEA
